Phenotype: abdominal 5 ventral multidendritic neuron v'td1
Species: Drosophila melanogaster
Database: FlyBase phenotype annotations (phenotypic class, or the anatomical structure affected)
Description: Any larval abdominal ventral multidendritic neuron v'td1 (FBbt:00002573) that has its soma located in some larval abdominal segment 5 (FBbt:00001752).
Identifier: FBbt:00002578
Parent terms: is a larval abdominal 5 neuron; is a larval abdominal ventral multidendritic neuron v'td1

Genes whose perturbation gives this phenotype (1):
- pdm3 (pou domain motif 3): pdm3<f00828> (third instar larval stage) PMID:29367405
